negative regulation of mitochondrial fission
Schizosaccharomyces pombe, Gene Ontology annotations

Any process that decreases the rate, frequency or extent of mitochondrial fission. Mitochondrial fission is the division of a mitochondrion within a cell to form two or more separate mitochondrial compartments.

Identifier: GO:0090258
Synonyms: negative regulation of mitochondrial division
Parent terms: is a negative regulation of organelle organization; is a negative regulation of developmental process; is a regulation of mitochondrial fission
Regulates: negatively regulates mitochondrial fission
Aspect: biological process
Evidence codes: EXP inferred from experiment

Genes annotated directly (1):
- yta4 (ATPase Msp1): involved in, EXP PMID:37590302
